# histone H3K9 methyltransferase activity

Organism: Gallus gallus
Source: Gene Ontology annotations
Aspect: molecular function
Evidence codes: IBA biological aspect of ancestor; IEA electronic annotation

Catalysis of the reaction: S-adenosyl-L-methionine + histone H3 L-lysine (position 9) = S-adenosyl-L-homocysteine + histone H3 N6-methyl-L-lysine (position 9). This reaction is the addition of up to three methyl groups to the lysine residue at position 9 of the histone H3 protein.

Genes annotated directly (4):
- EHMT1 (euchromatic histone lysine methyltransferase 1): enables, IEA; IBA
- SETDB1 (SET domain bifurcated histone lysine methyltransferase 1): enables, IBA; IEA
- SETDB2 (SET domain bifurcated 2): enables, IBA; IEA
- SUV39H2 (suppressor of variegation 3-9 homolog 2): enables, IEA; IBA

Genes annotated directly: enables, IEA (6):
- PRDM16 (PR/SET domain 16)
- PRDM2 (PR/SET domain 2)
- SETD5 (SET domain containing 5)
- PRDM8 (PR/SET domain 8)
- ASH1L (ASH1 like histone lysine methyltransferase)
- MECOM (MDS1 and EVI1 complex locus)

Identifier: GO:0046974
Synonyms: histone H3K9 methylase activity; histone lysine N-methyltransferase activity (H3-K9 specific); histone methylase activity (H3-K9 specific); histone methyltransferase activity (H3-K9 specific); histone-H3K9 methyltransferase activity
Parent terms: is a protein-lysine N-methyltransferase activity; is a histone H3 methyltransferase activity
Child terms with annotated genes: histone H3K9me2 methyltransferase activity (3); histone H3K9 monomethyltransferase activity (3); histone H3K9 trimethyltransferase activity (2)
